Organism: Homo sapiens
Source: Enrichr library Achilles fitness
Set type: genes whose shRNA knockdown changes the fitness of a cancer cell line more than in other lines
Resource: http://www.broadinstitute.org/achilles

Fitness increased (133):
- ATP5MC3 (ATP synthase membrane subunit c locus 3)
- LBR (lamin B receptor)
- SSBP2 (single stranded DNA binding protein 2)
- GDF2 (growth differentiation factor 2)
- GLP1R (glucagon like peptide 1 receptor)
- CTSG (cathepsin G)
- ZNF555 (zinc finger protein 555)
- CTNNB1 (catenin beta 1)
- FOXB1 (forkhead box B1)
- FBXW4P1 (F-box and WD repeat domain containing 4 pseudogene 1)
- SLC29A3 (solute carrier family 29 member 3)
- GPR35 (G protein-coupled receptor 35)
- LYPLA1 (lysophospholipase 1)
- DUXA (double homeobox A)
- POU5F1 (POU class 5 homeobox 1)
- TM9SF3 (transmembrane 9 superfamily member 3)
- CYP4A22 (cytochrome P450 family 4 subfamily A member 22)
- DLX1 (distal-less homeobox 1)
- ARHGEF25 (Rho guanine nucleotide exchange factor 25)
- TRIP12 (thyroid hormone receptor interactor 12)
- CAPN11 (calpain 11)
- ALDH1A3 (aldehyde dehydrogenase 1 family member A3)
- PRICKLE4 (prickle planar cell polarity protein 4)
- PTPRF (protein tyrosine phosphatase receptor type F)
- SSX4 (SSX family member 4)
- ALG12 (ALG12 alpha-1,6-mannosyltransferase)
- IFT27 (intraflagellar transport 27)
- INSM1 (INSM transcriptional repressor 1)
- SLC4A8 (solute carrier family 4 member 8)
- SSX5 (SSX family member 5)
- SSX4B (SSX family member 4B)
- GALE (UDP-galactose-4-epimerase)
- INPP5A (inositol polyphosphate-5-phosphatase A)
- DDX39B (DExD-box helicase 39B)
- BBS4 (Bardet-Biedl syndrome 4)
- NT5C3A (5'-nucleotidase, cytosolic IIIA)
- ELMO3 (engulfment and cell motility 3)
- HELLS (helicase, lymphoid specific)
- RAPH1 (Ras association (RalGDS/AF-6) and pleckstrin homology domains 1)
- GTSE1 (G2 and S-phase expressed 1)
- THNSL1 (threonine synthase like 1)
- ACLY (ATP citrate lyase)
- KRT19 (keratin 19)
- SSX2B (SSX family member 2B)
- SULT1C4 (sulfotransferase family 1C member 4)
- CFLAR (CASP8 and FADD like apoptosis regulator)
- FH (fumarate hydratase)
- BCL2L2 (BCL2 like 2)
- ZNF8 (zinc finger protein 8)
- CLDN8 (claudin 8)
- GPX6 (glutathione peroxidase 6)
- ATP6V1G2-DDX39B (ATP6V1G2-DDX39B readthrough (NMD candidate))
- FBP2 (fructose-bisphosphatase 2)
- IGFBP4 (insulin like growth factor binding protein 4)
- RETSAT (retinol saturase)
- SLC25A13 (solute carrier family 25 member 13)
- KRT75 (keratin 75)
- C4BPB (complement component 4 binding protein beta)
- CDH3 (cadherin 3)
- CES5A (carboxylesterase 5A)
- TMEM130 (transmembrane protein 130)
- RPGR (retinitis pigmentosa GTPase regulator)
- GLIS1 (GLIS family zinc finger 1)
- SNRPA1 (small nuclear ribonucleoprotein polypeptide A')
- ABHD2 (abhydrolase domain containing 2, acylglycerol lipase)
- SNAPIN (SNAP associated protein)
- RGS9 (regulator of G protein signaling 9)
- SSX6P (SSX family member 6, pseudogene)
- FAM120A (family with sequence similarity 120 member A)
- CHST1 (carbohydrate sulfotransferase 1)
- PGF (placental growth factor)
- OR2H1 (olfactory receptor family 2 subfamily H member 1)
- SSX2 (SSX family member 2)
- PRSS30P (serine protease 30, pseudogene)
- THAP12 (THAP domain containing 12)
- TRIM33 (tripartite motif containing 33)
- PCSK6 (proprotein convertase subtilisin/kexin type 6)
- GABRQ (gamma-aminobutyric acid type A receptor subunit theta)
- HLA-E (major histocompatibility complex, class I, E)
- NF1 (neurofibromin 1)
- ARIH1 (ariadne RBR E3 ubiquitin protein ligase 1)
- NPTX2 (neuronal pentraxin 2)
- SRP9 (signal recognition particle 9)
- ZNF84 (zinc finger protein 84)
- TRIM26 (tripartite motif containing 26)
- PAN3 (poly(A) specific ribonuclease subunit PAN3)
- RBM10 (RNA binding motif protein 10)
- ADD1 (adducin 1)
- RBM5 (RNA binding motif protein 5)
- GTPBP3 (GTP binding protein 3, mitochondrial)
- BCL2L1 (BCL2 like 1)
- AKR7A2P1 (AKR7A2 pseudogene 1)
- GRK4 (G protein-coupled receptor kinase 4)
- COG3 (component of oligomeric golgi complex 3)
- H4C9 (H4 clustered histone 9)
- POU5F1B (POU class 5 homeobox 1B)
- IRF9 (interferon regulatory factor 9)
- APOBEC3G (apolipoprotein B mRNA editing enzyme catalytic subunit 3G)
- TAF1B (TATA-box binding protein associated factor, RNA polymerase I subunit B)
- PPP1R1A (protein phosphatase 1 regulatory inhibitor subunit 1A)
- GZMM (granzyme M)
- RHOA (ras homolog family member A)
- PDE6A (phosphodiesterase 6A)
- FNDC3B (fibronectin type III domain containing 3B)
- KDM4E (lysine demethylase 4E)
- PNPLA6 (patatin like domain 6, lysophospholipase)
- H4C13 (H4 clustered histone 13)
- ZBTB22 (zinc finger and BTB domain containing 22)
- CRYBB1 (crystallin beta B1)
- PTPRC (protein tyrosine phosphatase receptor type C)
- GRM5 (glutamate metabotropic receptor 5)
- CSF1 (colony stimulating factor 1)
- PCDHGB3 (protocadherin gamma subfamily B, 3)
- NONO (non-POU domain containing octamer binding)
- OC90 (otoconin 90)
- SSX1 (SSX family member 1)
- MAP3K14 (mitogen-activated protein kinase kinase kinase 14)
- PSMB5 (proteasome 20S subunit beta 5)
- IGFBP5 (insulin like growth factor binding protein 5)
- UTRN (utrophin)
- PMF1 (polyamine modulated factor 1)
- CYP2R1 (cytochrome P450 family 2 subfamily R member 1)
- HOXB8 (homeobox B8)
- ACTR3 (actin related protein 3)
- B3GNT5 (UDP-GlcNAc:betaGal beta-1,3-N-acetylglucosaminyltransferase 5)
- H3C11 (H3 clustered histone 11)
- SSX3 (SSX family member 3)
- EYS (EGF-like photoreceptor maintenance factor)
- RNASEH2A (ribonuclease H2 subunit A)
- BRAF (B-Raf proto-oncogene, serine/threonine kinase)
- SLC5A11 (solute carrier family 5 member 11)
- TUSC3 (tumor suppressor candidate 3)
- NECTIN2 (nectin cell adhesion molecule 2)

Fitness decreased (229):
COPS8, ZNF79, PRPF38B, FGD4, SNRPF, ERCC6, ODC1, RBMS1, POP7, UBE2F-SCLY, SPI1, SEC13, NUP205, GPR19, BRWD1, ABR, NPRL2, WWTR1, HES4, TGIF1, PRDM1, SOS1, CBLL2, ANXA8, TMEM234,
MED14, PLSCR3, SRRT, AP1S2, MFHAS1, UBE3A, CES1, SLC5A3, FOXL2, PRDM10, LRCH4, RARRES1, SYT13, RAB15, TAS1R2, SENP5, HIPK1, USP10, PDIK1L, SDR16C5, TRIP6, CYLD, RNF19B, WFDC11, DYNLL1,
IRF8, TGIF2, BCR, NOP16, TCF3, NDC1, ST7, OGFOD1, AP3B1, EXOSC4, TFCP2L1, STK17B, ARHGEF1, DCT, CDC42, ANXA4, GYS2, MDM4, RSAD1, TRAIP, PPIL1, ACOT12, H2BW2, PPP4R1, APBB1,
CRACR2A, CPNE3, IL26, TOPBP1, PDCD1, DGCR2, OR1G1, DNASE2B, LPAR4, IFNA8, GNAI2, PRPF6, CWC22, HOXC8, PLPP4, PAWR, SLC10A5, ARNT, MIF, IRF2BP2, PCDH17, AJAP1, EPCAM, KIR3DX1, MUC7,
UNC5C, RGS4, STARD8, TAF11, PKN3, GFOD1, NELFE, RNF24, GLS, RWDD2A, PSMD2, ZNF595, DEPP1, ADAMTS1, SON, CHRNA4, PTGFR, MED1, LILRP2, MAPT, SYT10, RASL10B, GSTP1, MPG, KCNJ2,
CRYBB2, PRPF3, IFNA4, AP3M2, FBH1, RPS25, RASGEF1C, DCP1B, PTPN11, TARDBP, SLC35E2B, TIPRL, OR2G3, ADCY2, PDE7B, UGT1A1, LOC100506859, C8A, PARP8, WDR90, H2AC17, SPTAN1, PC, WNK1, ZEB2,
VPS11, STX19, ERI1, PIN1, PCDHA2, GDPD5, SPINK1, NUAK1, ENTPD3, ARF5, HNF4G, EIF6, CHRNA1, USO1, FMNL1, KLK4, CYP1A2, CNTRL, BIRC8, DIO2, OSR1, SEM1, PPP2CA, LGI1, ATP10A,
TWNK, INPP5F, VAMP7, DSG4, RAP1GDS1, GRIA2, BAG4, POC1A, ZNF25, OSGEP, EED, TMEM256-PLSCR3, RHOG, GABRB3, NLRP3, CDK13, SPTLC1, LPAR3, ITGB3BP, SUB1, AASDHPPT, EBAG9, SMPDL3A, PEDS1, ATXN7,
CNTFR, RAB3A, MXD4, CBS, NRTN, VHLL, PDCL, RAF1, RAPGEF4, MICU2, FRAT1, EIF2S2, ZNF521, AZIN1, PDE6G, RNF212, MOCS2, HLX, HLA-DQA1, PPP1R3F, PSMA7, HSDL2, JOSD1, HOXA13, HNF1A,
KPNA3, EHBP1, SPOCK1, PARP6

Gene list: OCIAML5-haematopoietic and lymphoid tissue
